Organism: Homo sapiens
Source: Probes & Drugs

Targets (4):
- PGGT1B (protein geranylgeranyltransferase type I subunit beta): biochemical pActivity 5.41
- FNTA (farnesyltransferase, CAAX box, subunit alpha): biochemical pActivity 5.41
- KCNH2 (potassium voltage-gated channel subfamily H member 2): biochemical pActivity 5.08
- FNTB (farnesyltransferase, CAAX box, subunit beta): biochemical pActivity 8.36; cellular pActivity 8.8

Compound: PD004225
